Organism: Mus musculus
Source: MSigDB 2026.2.Mm, GO biological process

Members (5):
Cx3cl1 Ptger4 Il1r2 Spag11a Ptger2

Set: GOBP_NEGATIVE_REGULATION_OF_INTERLEUKIN_1_ALPHA_PRODUCTION
negative regulation of interleukin-1 alpha production
Exact source: GO:0032690
